# positive regulation of endocytosis

Organism: Caenorhabditis elegans
Source: Gene Ontology annotations
Aspect: biological process
Evidence codes: IEA electronic annotation; IMP mutant phenotype

Any process that activates or increases the frequency, rate or extent of endocytosis.

Genes annotated directly (5):
- chc-1 (putative clathrin heavy chain 1): involved in, IEA
- sel-2 (Putative neurobeachin homolog): involved in, IMP PMID:17215302
- mtm-3 (Phosphatidylinositol-3,5-bisphosphate 3-phosphatase MTMR3): involved in, IMP PMID:12788949
- mca-3 (Calcium-transporting ATPase): involved in, IMP PMID:17343680
- nekl-2 (Serine/threonine-protein kinase nekl-2): involved in, IMP (happens during WBls:0000027; occurs in P8.pp; occurs in apical plasma membrane; has input lrp-1) PMID:25523392

Further genes annotated to more specific terms (25):
- abi-1 (SH3 domain-containing protein)
- cdc-42 (Cell division control protein 42 homolog)
- ced-1 (Cell death abnormality protein 1)
- ced-10 (Ras-related protein ced-10)
- ced-12 (Cell death abnormality protein 12)
- ced-2 (Cell death abnormality protein 2;SH3 domain-containing protein)
- ced-6 (Cell death protein 6)
- ced-7 (ABC transporter ced-7;ABC transporter domain-containing protein)
- gex-2 (Cytoplasmic FMR1-interacting protein homolog)
- gex-3 (Membrane-associated protein gex-3)
- gsk-3 (Glycogen synthase kinase-3)
- jph-1 (Junctophilin-1)
- mom-5 (Protein mom-5)
- nrf-5 (Nose resistant to fluoxetine protein 5)
- pat-2 (Integrin alpha pat-2)
- piki-1 (Phosphatidylinositol 3-kinase piki-1)
- stim-1 (Stromal interaction molecule 1)
- tat-1 (Phospholipid-transporting ATPase tat-1)
- toca-1 (Transducer of Cdc42-dependent actin assembly protein 1 homolog)
- toca-2 (Transducer of Cdc42-dependent actin assembly protein 2 homolog)
- vps-34 (Phosphatidylinositol 3-kinase catalytic subunit type 3)
- wsp-1 (CRIB domain-containing protein)
- wve-1 (WH2 domain-containing protein;Wiskott-Aldrich syndrome protein family member)
- Y57G11C.22 (PRKCA-binding protein)
- Y92H12A.2 (E3 ubiquitin-protein ligase;HECT-type E3 ubiquitin transferase)

Identifier: GO:0045807
Synonyms: up regulation of endocytosis; up-regulation of endocytosis; upregulation of endocytosis
Parent terms: is a regulation of endocytosis; is a positive regulation of transport; is a positive regulation of cellular component organization
Regulates: positively regulates endocytosis
Child terms with annotated genes: positive regulation of receptor-mediated endocytosis (11); positive regulation of phagocytosis (16)
